Set: Zinc finger, MYND-type
Species: Homo sapiens
Database: Harmonizome dataset InterPro Predicted Protein Domain Annotations
Link: https://www.ebi.ac.uk/interpro/entry/IPR002893
Set type: protein domain
Association: protein-protein domain associations by sequence similarity to domain signatures
Measurement: association by computational motif search

Genes (21):
ANKMY1, ANKMY2, CBFA2T2, CBFA2T3, DEAF1, EGLN1, MSS51, PDCD2, RUNX1T1, SMYD1, SMYD2, SMYD3, SMYD4, TDRD1, USP19, ZMYND10, ZMYND11, ZMYND12, ZMYND15, ZMYND19, ZMYND8
